# response to nematode (GO:0009624)

Organism: Arabidopsis thaliana
Source: miEAA, GO Annotations indirect mature

microRNAs (2):
ath-miR396a-5p, ath-miR396b-5p
